# Odontogenic Tumors

Organism: Homo sapiens
Source: Enrichr library DisGeNET
Set type: genes associated with a disease
Resource: https://www.disgenet.org

Genes (27):
MMP25 ENAM SMO CTNNB1 EWSR1 VIM APC ODAM IL1R1 COL18A1 AMBN KRT5 MMP20 IL1A MIR15A LOXL4 MDK PTCH1 BGLAP KRT18 NOS2 TGFB2 BCL2 IL1RN BRAF
PRKAR1A SHH
